Cell type: Activated T cell, Scalp
Species: Homo sapiens
Database: CellMarker 2.0
Cell Ontology: CL:0000084
Papers: Profiling the human hair follicle immune system in lichen planopilaris and frontal fibrosing alopecia: can macrophage polarization differentiate these two conditions microscopically?. The British journal of dermatology 2019 (PMID 31883384)
Tissue: Scalp
Condition: normal

Marker genes (1):
- CXCR3 (C-X-C motif chemokine receptor 3): experiment (PMID 31883384)
